Organism: Homo sapiens
Source: Harmonizome dataset GO Biological Process Annotations
Set type: biological process
Association: gene-biological process associations from curated gene annotations
Measurement: association by literature curation

Genes (33):
ARCN1, ARF1, ARFGAP1, ATP9A, ATP9B, COG3, COG4, COG7, COPA, COPB1, COPB2, COPE, COPG1, COPG2, COPZ1, GBF1, HTT, KIF1C, LMAN2, NBAS, PICK1, RAB41, RAB6A, RAB6B, RAB6C,
RER1, SCFD1, SCYL1, STX18, TAPBP, TMED10, TMEM115, UVRAG

Gene set: retrograde vesicle-mediated transport, golgi to er
The directed movement of substances from the Golgi back to the endoplasmic reticulum, mediated by vesicles bearing specific protein coats such as COPI or COG. (Gene Ontology, GO_0006890)
Link: http://amigo.geneontology.org/amigo/term/GO:0006890
